Organism: Aspergillus nidulans FGSC A4
Source: Gene Ontology annotations
Aspect: biological process
Evidence codes: IBA biological aspect of ancestor; IEA electronic annotation

Genes annotated directly (2):
- nudE: involved in, IBA
- ANIA_02973 (DEAD/DEAH box helicase): involved in, IEA

Further genes annotated to more specific terms (37):
- alpA (protein alpA)
- ANIA_00143 (DASH complex subunit DAD3 family protein)
- ANIA_00162 (KilA-N domain-containing protein)
- ANIA_00696 (coiled-coil domain-containing protein MAD1)
- ANIA_01026 (uncharacterized protein)
- ANIA_01238 (protein nup120)
- ANIA_01398 (DASH complex subunit DAD2)
- ANIA_02247 (uncharacterized protein)
- ANIA_02686 (DASH complex subunit DAD1)
- ANIA_02768 (uncharacterized protein)
- ANIA_03450 (serine/threonine protein kinase CDC7)
- ANIA_03710 (DASH complex subunit DAM1)
- ANIA_04265 (condensin subunit BRN1)
- ANIA_04612 (DASH complex subunit SPC19)
- ANIA_04804 (uncharacterized protein)
- ANIA_04961 (DASH complex subunit DUO1)
- ANIA_05115 (Cupin domain protein)
- ANIA_05221 (kinetochore-microtubule binding complex subunit SPC105)
- ANIA_05403 (uncharacterized protein)
- ANIA_05627 (protein sonB)
- ANIA_05815 (aurora family serine/threonine-protein kinase)
- ANIA_06554 (histone H3 family protein)
- ANIA_07048
- ANIA_07578 (uncharacterized protein)
- ANIA_08719 (DASH complex subunit HSK3 family protein)
- ANIA_09467 (protein phosphatase 2A regulatory subunit RTS1)
- ANIA_10225 (uncharacterized protein)
- ANIA_10434 (BRCT domain-containing protein)
- ANIA_10822 (uncharacterized protein)
- ANIA_11344 (DASH complex subunit DAD4)
- cdcA (phosphoprotein phosphatase CDC14)
- hhtA (histone H3)
- kipB (kinesin family protein kipB)
- klpA
- ndc80
- nuf2 (kinetochore-associated Ndc80 complex subunit NUF2)
- spc24

GO term: chromosome localization
Any process in which a chromosome is transported to, or maintained in, a specific location.
Identifier: GO:0050000
Synonyms: chromosome localisation; establishment and maintenance of chromosome localization; establishment and maintenance of chromosome position
Parent terms: is a organelle localization
Child terms with annotated genes: telomere localization (4); chromosome movement towards spindle pole (3); metaphase chromosome alignment (30); chromosome localization to nuclear envelope involved in homologous chromosome segregation (1); chromosome attachment to the nuclear envelope (3); centromere clustering (2); spindle pole body-led chromosome movement during mitotic interphase (1); mitotic metaphase chromosome recapture (1)
